1,5-anhydro-D-fructose reductase activity
Homo sapiens, Gene Ontology annotations

Catalysis of the reaction: 1,5-anhydro-D-glucitol + NADP+ = 1,5-anhydro-D-fructose + H+ + NADPH.

Identifier: GO:0050571
Parent terms: is a oxidoreductase activity, acting on the CH-OH group of donors, NAD or NADP as acceptor
Aspect: molecular function
Evidence codes: EXP inferred from experiment; IEA electronic annotation; ISS sequence or structural similarity

Genes annotated directly (1):
- AKR1E2 (aldo-keto reductase family 1 member E2): enables, EXP PMID:12604216; EXP PMID:15118078; IEA; ISS
